collagen fibril organization
Danio rerio, ZFIN single-gene phenotypes, by affected structure or process

Any process that determines the size and arrangement of collagen fibrils within an extracellular matrix.

Identifier: GO:0030199
Synonyms: collagen fibril organisation; fibrillar collagen organization
Parent terms: is a extracellular matrix organization
Aspect: biological process

Genes whose perturbation gives this phenotype (4):
- bmp1a (bone morphogenetic protein 1a): (decreased process quality) bmp1a<tm317a/tm317a> ZDB-PUB-120410-3
- creb3l2 (cAMP responsive element binding protein 3 like 2): (decreased process quality) creb3l2<m662/m662> (AB) ZDB-PUB-110713-27
- lum (lumican): (process quality) WT + MO1-lum ZDB-PUB-100621-26
- plod2 (procollagen-lysine, 2-oxoglutarate 5-dioxygenase 2): (disrupted) plod2<sa1768/sa1768> ZDB-PUB-160820-2
